GAD Gene-Disease Associations
Organism: Homo sapiens
Source: Harmonizome
Gene-disease associations curated from genetic association studies

FGF2 (diabetic retinopathy; neovascularization, pathologic; disease cluster belonging to disease group unknown (Genetic Association Database))
ICAM1 (biliary atresia;; A cholestasis characterized by blockage of the ducts that carry bile from the liver to the gallbladder. (Human Disease Ontology, DOID_13608))
CNTN4, CYP2C18, CYP2C19, CYP2C9, CYP4F2, VKORC1 (acenocoumarol maintenance dosage; disease cluster belonging to disease group pharmacogenomic (Genetic Association Database))
ADH1C, CYP1A1, CYP2E1, GSTM1, GSTP1, GSTT1 (alcoholism; liver cirrhosis, alcoholic; pancreatitis, alcoholic; disease cluster belonging to disease group chemdependency (Genetic Association Database))
MC1R (brill-symmers disease; lymphoma, follicular; lymphoma, large b-cell, diffuse; lymphoma, large-cell, diffuse; neoplasms, radiation-induced; skin neoplasms; disease cluster belonging to disease group cancer (Genetic Association Database))
ABCB1, NR3C1, FKBP5, HSD11B1, PTPN22 (Addison's disease)
APEX1, AS3MT, GSTM1, GSTO2 (Arsenic Poisoning)
ZNF385D, ADGRL3, ADCY9, PTPRD (Epilepsies, Partial)
ANKK1, SLC6A4 (Fatigue)
IL1B, HLA-DRB1, CCL5, IL4, IL1A, TNF (Nasal polyposis)
JAG1 (Alagille syndrome)
FOXP1 (Apraxias)
ACE (amnestic disorder)
AGT (abnormal type I hypersensitivity reaction)
MTHFR (Anencephaly)
LOXL1, MTHFR (Aneurysm, Dissecting)
UBE3A, SLC9A6 (Angelman syndrome)
TNF (Angina, Unstable)
SOD2, MMP3, NOS3, EDN1, AR (Angina Pectoris, Variant)
PECAM1, IL6, ALDH2, APOE, ICAM1 (Angina pectoris)
APOE, MAPT (Brain Concussion)
SCN5A, GPD1L, SCN1B, SCN2B (Brugada syndrome)
F2, VKORC1, F7, F5, CYP2C9 (hepatic vein thrombosis)
COMT (Cell Transformation, Neoplastic)
ABCB11 (Cholestasis, Intrahepatic)
HLA-DRB1, HLA-A, HLA-B, HLA-DRB4, HLA-DRB3 (Churg-Strauss syndrome)
AGTR2, AGTR1, ACE, BDKRB2 (Cough)
APOE (Craniocerebral Trauma)
APOE, STMN2, PRND, PRNP (Creutzfeldt-Jakob disease)
HMOX1 (Critical Illness)
